# MP:0010097 abnormal retinal blood vessel morphology

Organism: Mus musculus
Source: Enrichr library MGI Mammalian Phenotype 2017
Set type: genes associated with a phenotype

Genes (31):
Angptl4, Anxa3, Crx, Cyb561, Dhx40, Emc8, Etfdh, Gdf2, Elk3, Lama1, Lrp5, Mapt, Ncald, Notch1, Notch3, Notch4, Nrp1, Pax2, Pde6b, Pdgfrb, Prkab1, Prkcq, Prom1, Rnf10, Rnf38,
Rom1, Smoc1, THUMPD3-AS1, Timp3, Wsb2, Zbtb24
